Type I transferrin isoform profile
Homo sapiens, Enrichr library DisGeNET

Set type: genes associated with a disease
Resource: https://www.disgenet.org

Genes (14):
- DDOST (dolichyl-diphosphooligosaccharide--protein glycosyltransferase non-catalytic subunit)
- ALG3 (ALG3 alpha-1,3- mannosyltransferase)
- SSR4 (signal sequence receptor subunit 4)
- PMM2 (phosphomannomutase 2)
- ALG1 (ALG1 chitobiosyldiphosphodolichol beta-mannosyltransferase)
- MPI (mannose phosphate isomerase)
- ALG6 (ALG6 alpha-1,3-glucosyltransferase)
- ALG11 (ALG11 alpha-1,2-mannosyltransferase)
- DPAGT1 (dolichyl-phosphate N-acetylglucosaminephosphotransferase 1)
- SRD5A3 (steroid 5 alpha-reductase 3)
- COG5 (component of oligomeric golgi complex 5)
- DPM1 (dolichyl-phosphate mannosyltransferase subunit 1, catalytic)
- DPM3 (dolichyl-phosphate mannosyltransferase subunit 3, regulatory)
- ALG13 (ALG13 UDP-N-acetylglucosaminyltransferase subunit)
